Organism: Gallus gallus
Source: Gene Ontology annotations
Aspect: molecular function
Evidence codes: IBA biological aspect of ancestor; IEA electronic annotation

Genes annotated directly (1):
- DOLK: enables, IEA; IBA

GO term: dolichol kinase activity
Catalysis of the reaction: CTP + dolichol = CDP + dolichyl phosphate.
Identifier: GO:0004168
Parent terms: is a kinase activity; is a phosphotransferase activity, alcohol group as acceptor
